Organism: Homo sapiens
Source: Harmonizome dataset PFOCR Pathway Figure Associations 2024
Set type: pathway
Association: protein-pathway associations extracted from figures in published literature
Measurement: association by literature curation

Genes (16):
ACTB APC BRAF CCNC CDK2 HCK IDE JUN NRAS PAK2 PC RALA RHO SLA SOST TFRC

Gene set: PMC3068924__F4
CAERUS: Predicting CAncER oUtcomeS Using Relationship between Protein Structural Information, Protein Networks, Gene Expression Data, and Mutation Data (Pathway Figure Optical Character Recognition, )
Study: PMC3068924
Link: https://pfocr.wikipathways.org/figures/PMC3068924__F4.html
